# mci

Organism: Homo sapiens
Source: Harmonizome dataset GeneRIF Biological Term Annotations
Set type: biological term
Association: gene-biological term associations from literature-supported statements describing functions of genes
Measurement: association by literature curation

Genes (13):
- SIRT1 (sirtuin 1)
- MAPT (microtubule associated protein tau)
- HTR2A (5-hydroxytryptamine receptor 2A)
- HMOX1 (heme oxygenase 1)
- APP (amyloid beta precursor protein)
- APOE (apolipoprotein E)
- UBE2I (ubiquitin conjugating enzyme E2 I)
- CRP (C-reactive protein)
- MMEL1 (membrane metalloendopeptidase like 1)
- TSPO (translocator protein)
- LCN2 (lipocalin 2)
- CLU (clusterin)
- FABP3 (fatty acid binding protein 3)
